microRNA set: negative regulation of stem cell proliferation (GO:2000647)
Species: Mus musculus
Database: miEAA, GO Annotations indirect mature

microRNAs (77):
- mmu-miR-1943-5p
- mmu-miR-466d-5p
- mmu-miR-340-5p
- mmu-miR-3085-3p
- mmu-miR-5101
- mmu-miR-343
- mmu-miR-181a-5p
- mmu-miR-3071-5p
- mmu-miR-142a-5p
- mmu-miR-137-3p
- mmu-miR-452-3p
- mmu-miR-466m-5p
- mmu-miR-344e-3p
- mmu-miR-1264-3p
- mmu-miR-541-5p
- mmu-miR-30e-5p
- mmu-miR-3473a
- mmu-miR-324-3p
- mmu-miR-344d-3p
- mmu-miR-105
- mmu-miR-291b-3p
- mmu-miR-185-5p
- mmu-miR-466k
- mmu-miR-17-5p
- mmu-miR-133a-5p
- mmu-miR-669m-5p
- mmu-miR-1a-3p
- mmu-miR-122-5p
- mmu-miR-20a-5p
- mmu-miR-129-1-3p
- mmu-miR-138-5p
- mmu-miR-1896
- mmu-miR-712-5p
- mmu-miR-3082-5p
- mmu-miR-103-3p
- mmu-miR-190a-5p
- mmu-miR-150-5p
- mmu-miR-410-3p
- mmu-miR-466j
- mmu-miR-331-3p
- mmu-miR-31-5p
- mmu-miR-687
- mmu-miR-16-5p
- mmu-miR-466i-5p
- mmu-miR-129-2-3p
- mmu-miR-9-5p
- mmu-miR-149-5p
- mmu-miR-24-3p
- mmu-miR-140-5p
- mmu-miR-590-3p
- mmu-miR-377-3p
- mmu-miR-206-3p
- mmu-miR-154-5p
- mmu-miR-136-5p
- mmu-miR-1948-3p
- mmu-miR-369-3p
- mmu-miR-15a-5p
- mmu-miR-466h-5p
- mmu-miR-223-3p
- mmu-miR-3087-3p
- mmu-miR-3963
- mmu-miR-3064-3p
- mmu-miR-301b-3p
- mmu-miR-34b-5p
- mmu-miR-342-3p
- mmu-miR-425-5p
- mmu-miR-205-5p
- mmu-miR-3470b
- mmu-miR-466l-5p
- mmu-miR-3064-5p
- mmu-miR-5127
- mmu-miR-374b-5p
- mmu-miR-466n-5p
- mmu-miR-128-3p
- mmu-miR-882
- mmu-miR-1199-5p
- mmu-miR-758-3p
